Organism: Homo sapiens
Source: Harmonizome dataset DepMap CRISPR Gene Dependency
Set type: cell line
Association: gene-cell line associations by sensitivity of cell line to gene knockdown
Measurement: relative cell proliferation

Genes (1403):
CCDC54 RP2 KITLG ACO1 JAM2 PYGO1 B4GALT4 GMPR GPR139 DTNB USP40 MIA2 CUL5 ATG5 ZNF502 PDK4 PFKFB3 MTMR2 PLPP4 CD200R1 ZNF860 ZNF879 PRDM9 PCDHGA6 CEACAM4
CAPN14 ARHGEF3 OGFRL1 NECAB1 TCN1 ARB2A NIPSNAP3A IGSF9 CCDC175 DEFB124 HPF1 TNP1 SPTBN1 REG1B CLEC17A IL5 ABCA1 IFT74 STRN MPDZ LY96 TEX47 ALKBH2 ANKS3 SLC28A3
GULP1 DPF3 ADD1 RCBTB2 REC114 TRIP11 MANEA NEXN IVNS1ABP SGCG IFTAP TOMM7 METTL22 BIRC3 MOB3B DNAJC16 MOSPD3 ZFP14 MEDAG SHTN1 SLC29A1 CTSG PDLIM7 SPATA9 KDM3B
FAP KAZN CDC25C ZNF33B DRICH1 BEX5 SEC11C MAN1C1 ACADSB BCAP29 ATP10D SLC25A15 ACADM ANGPT1 NOS1 NPHP3 LRRC40 NHERF2 MDGA1 DCAF17 TAS2R30 ADGRL2 MYO3B TEKT3 NCR3LG1
MSH4 CRIP3 TMEM47 APLN HFM1 CYP4A11 ESYT2 DEFB123 GRIK4 SLCO1B3 GRK3 ATAD1 CD80 HIGD1A DACT1 PCDH9 CCDC190 RLF PPM1B AIDA LYRM1 PLCZ1 MARVELD2 ITPRID2 EDDM3B
DCUN1D4 FAM234A LYRM7 TTC21B SPOPL ACSL1 ZNF77 MCOLN1 ZNF28 SENP7 IGFL4 RAB27A JAML ZNF529 CETN3 CNTNAP3B MUC7 TCEAL5 DNAI1 BLTP3B CSN2 GALNT17 PPP4R1 CNIH1 MBD4
LAMTOR5 HIVEP1 USB1 PREP PTH2R LRTM1 MTA1 ACSM2A MOB1B LTBP1 PIKFYVE HBEGF CCDC73 WEE2 SLC38A11 RAB2A GIN1 RNF148 TNFSF13 SLC6A5 PRODH CD200R1L BAG2 FAAH2 FEM1B
SCAMP2 TUSC3 GMNC NEK7 ADAMTS9 ZNF585B CEACAM21 NDUFS6 TEAD4 ZG16B ARL13B GINM1 CASP3 SLC4A10 TSLP IFIH1 COL14A1 TBC1D2 DEFB118 MRAP RBBP9 ERV3-1 TM9SF3 SEC23IP RALA
IFIT1 ITGB6 CASR GLP2R N4BP2 P2RY10 LYPLAL1 NETO2 ZNF41 GNG12 HOOK3 DNAH12 PHF3 TNXB ATP10A NMT2 AIRE CKAP4 GBP1 NPTN FSIP1 ZNF816 GMFB TAGLN3 CHST11
CYTH1 KLK14 KIF25 HEPHL1 APOBEC4 DNASE2B IMMP1L IFT25 PAK1 IL23A CYLD UQCC5 PHF10 PDE6A CLPS MGST1 CYP3A5 ATP1A3 C4orf51 SZRD1 SLC35B3 GPR161 AKAP4 NLRP13 PITHD1
SMYD1 FAM111A KLHDC2 TENM4 SAMD9 COLGALT1 CFAP70 PLCB4 RAPGEF6 HACD3 TRAF3 GRAMD2B NME8 VWC2 PER3 NPAS3 CDHR5 CYP2F1 TGDS CYLC2 ACY1 PIGB DEFB115 CTSL ZCCHC24
ADPRM NEK10 RNF182 EPM2AIP1 ANP32A MCC DNTT SLFN12 OOSP2 GSK3B FAM133A CRBN IL16 CD63 PNLDC1 C17orf78 PHF8 BMP5 PDE1C BZW1 PJA2 KRTAP13-2 UPP2 CD47 HRG
ACAD8 SPTAN1 HS3ST3A1 XIRP2 AGO4 SFI1 CGGBP1 TMEM248 LRIG3 ACYP1 NSUN3 AGGF1 HPRT1 SPMIP7 HMMR TNFRSF10D IL17F RNASE9 ARHGAP31 MAGI2 CRLF1 RBFOX1 MUC16 FBXL16 SPANXN2
TMEM126B RSAD2 TOMM20L FGF21 SBNO2 MFSD6 ASPHD2 BAG1 TMED7 C11orf52 KHDRBS2 CRTAM ROBO1 IGF2BP3 PCDHA1 PSMD5 CTNND2 TMC7 F2R AGMAT ZSCAN25 GPR171 RBPMS LYST CSMD2
TFCP2 SERGEF COLQ RASSF3 KANK4 AK9 AKNAD1 GLDC ZNF567 NGEF LRRTM2 VAX2 SLC49A4 FABP1 MMADHC DUSP1 VAMP4 ARL6IP1 BNC1 ANKRD45 FLVCR2 KCNIP4 EMP1 CXorf58 DHRS11
CENPQ EDARADD CDC14A MEPE FSD1 ABCA4 IL1RAPL1 BLK SLC39A9 CLGN ZCWPW2 SAFB2 NR4A3 SEC14L2 TGFB2 TRIM27 GPAA1 CDC14B LYPLA2 TP53BP1 ACCSL ATP6V0D2 APOO LIPJ RHOT1
ST6GALNAC4 GBP5 NUDCD2 COL6A6 DYNLL2 ADAM12 FLCN WBP2 EFNA2 CSNK1G3 EID3 SCAF11 IRAK4 FSIP2 RAPGEF1 MAPK1IP1L LRRTM1 BCL6B TCP11L1 XKR3 HVCN1 IFNGR2 TRIM10 ZKSCAN3 ITGB3
ARL14EP CSRP2 FZD4 ZFAND2A MAK NIPSNAP1 SEC14L4 SHPRH ATP8A1 ADD3 SLC25A27 RDH8 ADH5 MORC3 CTNNA3 ACACB MARK1 HEG1 FEZ1 TEC SKAP1 CD1C ATG4C PHLDB2 GSN
COQ9 SULT1E1 POGLUT2 ERICH1 TAPT1 ZNF12 EIF4ENIF1 MYOZ1 DMD TAS2R20 BTBD10 TIFA FNDC8 RALGAPA1 CIDEB NDNF FOXQ1 PDIA2 SPMIP8 ARL2BP MICAL2 CSK TEK STRN3 ABLIM1
GTF2I JKAMP CLN3 TENM3 TM9SF1 NEIL1 RUNDC1 HPR NCKIPSD NCOR1 PCDHGB1 TTC5 ZNF221 CFAP44 CSNK2A1 FAM171B ARAP1 ZNF804B UBXN11 NCAM2 ZNF547 STPG2 PRKAA2 ACSF3 GGT5
ASXL1 WDR45B ANAPC16 PAX8 LRRC74A ERAP1 NDUFA7 RHO MAP4K2 ANO7 SEC24A TRIM63 SERTM1 CMYA5 LRFN5 H1-10 TMEM259 ZSCAN4 PIF1 ZNF518B CLN5 ZNF609 FER KIAA1671 COX7A2L
HYCC1 CACNA2D1 OSBPL8 SHCBP1 LMOD1 HLA-DRA TFAP2D UBE2D4 PIP4P1 ADGRB3 SH3GL3 ARHGAP29 CNN1 SSH1 GPANK1 NIPAL1 CCDC148 MFAP3 ZNF20 PACS1 ATP1B1 QPCTL RIN2 SLC17A3 OBI1
MAST2 OLA1 TIMD4 TOB1 CMSS1 S1PR1 PRMT7 SPTLC2 ZNF382 RABEPK RIMS1 SLC38A4 ARHGAP44 TET1 FGD1 GOLGA4 TRAPPC12 ATL3 SUN5 RNF25 LRRN2 GBP6 ATP13A2 TP53BP2 ZNF10
ALG6 PIGY PLCXD2 CRYGA DNAI3 CCDC138 ARHGAP19 LNP1 NCOR2 MSANTD3 APOOL NAPEPLD FOXC2 SUMO1 MORN5 RNF213 RNF133 ENPP3 SLC49A3 MICAL3 MYL7 RAD51AP2 AQP9 ABHD4 MYOT
SLC35F1 ACSL5 SLC7A10 CARD9 SNX33 CA2 NUPR2 PRRC2C NDUFA12 KLHL13 PCDHGB7 UNC13A MPEG1 KIR2DL3 EFCAB5 PHYHD1 NOSIP H2BC10 MMP16 CERT1 GPR63 PHACTR2 NHERF1 FN3KRP HHIP
HLA-F MYCBP DOK6 MYBL1 TRIP4 TAS2R10 RESP18 MAPKAPK2 CERS1 RAB1A ATP13A4 OCA2 SLC44A4 HNRNPA3 ANKFY1 SLC37A3 PROS1 DST ZNF776 FBXO42 ZC2HC1C ZNF83 PNMA8A CAPN13 TNRC6B
TNS3 SLC25A40 DNAJC2 GMPR2 NAP1L2 STXBP5L ZDHHC12 SUCLA2 NEU1 APOBEC3D ARF5 TEX19 PYY CDK15 SORT1 ZNF654 ARHGEF15 LAMTOR1 TAAR2 PDGFD HOXA6 BLOC1S2 DEUP1 TMEM237 ANTXRL
SEC14L3 FBXO9 SNTN CWH43 CPNE4 RFPL1 DUSP14 CATSPERD GUF1 CTBS TLK1 NUDT2 ARID1B MRGPRX3 PTRH2 PKP1 CIRBP MGA NMUR1 TIA1 KLHL27 ANKRD31 PABPC4 ZFP69 DDRGK1
CDC42SE2 NPC1 IGFL3 ZSWIM4 CLTA CXCL16 NTMT2 NCOA6 PCDHGC4 PI4K2B UBXN4 ERGIC2 CC2D1A CCL7 ANXA7 TRIM69 SUSD5 HSDL1 ENTREP2 B4GALT6 IL24 TFG FEZF2 MPPE1 GAS2L3
C8B B3GNT1 CFB EVPLL ZBTB41 RBM18 EXD2 EGLN2 MOV10L1 KAT6A IFIT1B THAP5 CCDC88A ANKRD34B C16orf96 SLC6A4 EEIG2 ATP5MC2 RPE65 STPG1 TMT1A CAPRIN2 DENND5A KGD4 ERBB3
TPGS1 SDCCAG8 ARL10 TESK2 NTN1 CLMN MICU2 NRDC RAVER2 FMO2 POGLUT1 USP24 CD3D CEP290 FAR2 DCT STRADA TSR3 RPUSD2 ASH1L MMUT PRSS22 MEIS1 PIGQ BOD1L1
IQCB1 ZNF256 MYOCD ACAD11 ARID4B MBD3L1 ABHD3 SGSH CCL25 TEAD3 ETFA TOMM6 EML2 RFPL3 FUT5 LIMCH1 PXMP2 GPD2 TSPO DLK1 DCK TRAPPC13 SYNGR2 CTBP2 TMED9
ARL6IP6 TCEAL8 TNRC6A CLPX ZNF454 DSC2 ZFP91 UBL3 SPATA45 C9orf43 TAFA4 FCGR2B FABP4 KCNC3 RELL2 PLXNA3 PIK3R3 TREM1 SUGP2 GABRG3 PLPPR5 P4HA2 TAOK3 ADHFE1 KRT10
ZNF784 SPACA7 KRTAP27-1 ZFP28 PLIN4 ITGA11 TEKTL1 RRP36 CFAP97D1 HSP90AA1 TNNT1 C17orf75 TIMP3 HNF1B ODAPH MARK4 TRPA1 NFE2L2 ADGRL3 DAZAP1 TMEM167B RGS7 NPTX1 ENPP5 H2BC26
TMEM143 EDDM3A APBA3 FAM227B PLVAP CT83 SPIN4 BATF2 KMT2E HOXC5 CPXCR1 AKAP8L SMIM14 TNFRSF8 RALY UBXN10 TMOD4 IGSF5 KLHL26 FSHR HMGB2 ARHGAP26 PCBD1 TXK HOPX
EIF2D HTR3B AIP DIRAS1 CBLL1 KDSR PCLO KIF1C SOCS3 TAGLN2 VOPP1 NCMAP PHIP SIDT1 FGG XRCC4 BOLA3 SAXO4 GLYR1 ITM2B ATG12 PICK1 CHRNA7 PSG6 CLEC14A
ZNF80 TEAD1 CWF19L1 KMT2A ASZ1 NAA38 ENAM C2orf15 HMCN1 GOLT1B FABP2 DEFB119 BTN2A1 CDC25B RMND5A IFNB1 MVP C4orf17 SMS THBS4 MS4A3 MAPRE1 TRAPPC2L STMN4 SLFN11
HCK KLK4 R3HDM2 PKP4 POGK IMPG2 RIDA S100A14 UNC5A GGTLC1 DNAH6 PABIR1 XDH REM1 CDHR1 SLC19A2 TRIM6 GOSR1 CRK IFT27 OXCT1 DYM OASL CPT1C IQCN
FBN2 UNC13D APEH STARD13 TRAF6 CORO1C CAPN2 TMEM68 OGN ZNF511 IFT57 RNASEH1 BEND2 LIPT1 SLC25A25 C10orf90 KCNH8 THBS1 CASKIN2 STXBP1 NKX1-2 MICU3 AP3D1 IFT88 CACNA1D
HSP90AB1 ZFYVE16 C2 CKLF MGLL PTP4A2 PSME3IP1 AP4B1 PIGT ZNF681 SLC5A1 AUH COG5 SIGMAR1 RNF38 NBEA KDM6A DEFA5 SIL1 UQCR11 MATR3 SYNE4 CSNK2A2 CCDC9B EMILIN2
PTPRN GABRA5 POSTN LAGE3 TPM1 ITPRIPL1 ZNF225 MAGEB16 C1orf162 LRRC4C SCRN1 PAQR6 ASB16 GPR75 CACNA2D3 CRIPT COL24A1 ATG9A MLF2 COQ5 HESX1 GABRG2 MMAB ADRA1A DPY19L4
ACSL6 HEXIM2 CCND3 BCL2L12 PDIA4 PUS7 WDR90 PACS2 PLEKHB2 CHMP2B EGLN1 SLC33A1 ELMO2 BSDC1 FBXO36 MAB21L4 SHISA6 PLPPR3 TNNI3K RD3L MELK ZNF649 LDHC GALP DET1
SSBP2 SERPING1 TRDN ZSCAN16 C8orf76 PYGO2 TRMT11 RALGPS1 MRPL11 CRAMP1 BRD1 COLGALT2 H2BW2 UBA7 LRRC37B MUC20 KCNS1 ZNF280A DRAM2 NME3 MOCS2 A2M SSBP4 PIERCE2 ZNF280D
TFPI FBXO48 ADAMTS14 DGUOK HNRNPF PLEKHA3 BMPR1A TULP4 COL19A1 UACA CDC42BPA PRSS21 KICS2 ACER1 BORCS5 ELFN2 FIBCD1 FOXB2 MAGED1 UNC13C FMO5 SIRT6 TMF1 CCNT2 SNX9
HMBS MYOZ2 FAM24A HCLS1 PRR11 CRLF3 ZNF484 SQOR GRK4 GID8 CYP19A1 TMEM87A HIF1AN RIOX2 STX19 CACNA1B PRDX3 NLRP4 HOMER3 ABCC1 SLAIN2 SLC41A3 DENND2C SAMTOR SEMA6A
MKRN1 ACTMAP DTX3 MYBPH LCA5L COQ7 ZNF570 TTC23 SPECC1 CCDC9 NEK4 ACAD9 DOLK ASAP1 LYRM2 PDS5B FXYD2 GCSH GABRA4 ZNF534 IQCF6 SANBR NAT14 C3orf38 KCTD20
DNMT3L EFCAB14 KDELR1 GTPBP3 TTC9C JMJD7 COG7 SLITRK2 TRMT6 SMURF2 DHX35 C18orf63 CA13 FOXP2 G6PC3 GPATCH1 FAAH EYS LIN54 ACMSD CD2AP ZNF563 MPP7 H1-3 CTC1
PRKRIP1 CA5A NCOA5 CABP5 PIWIL3 TEKT1 SLC25A21 SLC25A23 CHD1 PRKAG3 ALDH1L2 SLC32A1 SOCS4 LCLAT1 RASL10B TCF20 RRAGC RXYLT1 KRTAP9-6 SRSF4 NREP TCERG1L TMEM59L SLTM FAM53C
MLLT11 STAP1 RPGRIP1 ANXA5 ESCO2 NDUFV1 BET1 FUBP1 KRTAP13-4 UGP2 NEK2 SYT7 SHLD2 ELAVL4 CIAO2A DUSP21 SNED1 DYNC1I1 HRH4 TRIM22 VEZF1 KCTD9 PROB1 NTNG1 ENKUR
MANBAL CLCC1 GLUD1 DDX1 GET4 PDE6G ERBB2 ANKRD11 RAB5A HIBCH ATAD5 ZPLD1 ASNSD1 ADAMTS13 RTKN2 ADH1A ZFX HLA-DQA2 FOXA3 CHRDL2 GGN SLC48A1 SNX10 BAG4 ZFYVE27
PPP2R5C CAPRIN1 CAMKV CHI3L2 TMEM156 PTGES2 FABP7 RGS19 HASPIN RABEP1 GUCY1A1 GPD1 APPL1 PDCL2 KRTAP3-2 PBX3 SLC38A8 FZD1 COL4A1 ASB7 CDKL4 COMMD8 SLC22A6 SPRED2 KCNK7
SYNGR1 PGP MYLK2 ZPBP2 TSLIG3B STK11 TAAR1 ALOX5 SETD5 CEMP1 CCDC6 NAA35 MEGF11 ELAVL2 RGS7BP PLEKHG4 WFDC13 SLC44A3 NCAN STRIP1 CCIN SEPTIN4 CSN3 MEAF6 CXCL2
TMEM98 MMP28 CARMIL3 CEACAM3 SH3RF2 TMEM39A ZNF451 GRSF1 ZNF736 PDIK1L DPM1 TNNI3 APOL2 DIAPH3 NEMP2 ARMC6 MAD1L1 CLEC4G EXOC4 HNRNPUL1 CDH2 ZNF227 NXPE1 C8orf34 GLT1D1
PTPRD SSX5 MS4A10 C12orf75 KCNJ13 EPN3 OSCP1 TXLNA IMPG1 SNURF MSANTD2 IFIT3 KIAA0513 CDS2 CFAP300 TRMT61A PIK3R4 ZNF658 CCDC144A TAS2R13 KRT78 CCR2 ABCA10 RSPH6A SURF2
SERPINI2 IGFBP3 SLAMF1 BSPH1 GASK1A ELAVL1 H1-5 MAF1 TMEM145 MAJIN KBTBD8 SLAMF9 CDCA4 KLF15 CFAP299 CER1 ACOX2 KCNT2 DPCD AVIL GALNT4 CPA5 HMGCS2 TXNDC12 KRABD2
ST8SIA5 TAF9 MBD1 RNF43 RUFY1 DCP2 TFAP2A CHRNA5 MAP7 SMAD6 YAP1 F9 POT1 PDCD4 BRD7 PLXDC2 CEP97 NDUFS7 MKI67 GPR141 NAGK ING5 DCTN1 SCGB2A1 INHBA
MICALL1 ARL9 MYH3

Gene set: LB1047RCC
Renal Cell Carcinoma cell line (Cancer Dependency Map)
Link: https://depmap.org/portal/cell_line/ACH-002150
